# LRRC28

Organism: Homo sapiens
Source: miEAA, NPInter mature

microRNAs (47):
hsa-miR-1224-3p, hsa-miR-4259, hsa-miR-30e-3p, hsa-miR-571, hsa-miR-4458, hsa-miR-646, hsa-miR-379-3p, hsa-miR-514b-3p, hsa-miR-1294, hsa-miR-148b-3p, hsa-miR-107, hsa-miR-9-3p, hsa-miR-4284, hsa-miR-30b-3p, hsa-miR-92b-3p, hsa-miR-519e-3p, hsa-miR-449b-3p, hsa-miR-103a-2-5p, hsa-miR-34c-3p, hsa-miR-367-3p, hsa-miR-363-5p, hsa-miR-128-3p, hsa-miR-154-3p, hsa-miR-92a-1-5p, hsa-miR-515-3p,
hsa-miR-148a-3p, hsa-miR-152-3p, hsa-miR-34a-3p, hsa-miR-3153, hsa-miR-4500, hsa-miR-30d-3p, hsa-miR-449a, hsa-miR-610, hsa-miR-3529-5p, hsa-miR-3132, hsa-miR-196b-3p, hsa-miR-98-5p, hsa-miR-330-3p, hsa-miR-933, hsa-miR-4314, hsa-miR-635, hsa-miR-30a-3p, hsa-miR-1276, hsa-miR-326, hsa-miR-25-3p, hsa-miR-513c-5p, hsa-miR-30c-1-3p
